Organism: Homo sapiens
Source: Harmonizome dataset COSMIC Cell Line Gene Mutation Profiles
Set type: cell line
Association: gene-cell line associations by mutation of gene in cell line
Measurement: gene mutation by data aggregation

Genes (321):
GPD2, ELMO3, METTL3, LBP, MXRA5, FNDC3B, SETD1A, TPP1, PREPL, EPPK1, KLK6, AGT, TDRD9, ZNF184, SPTAN1, GSTM4, NCOA5, TSC1, MAST2, OTOG, OR5A1, TTN, UBOX5, COL6A2, ROBO2,
SNRPG, TBC1D19, POLQ, DPYSL5, MYT1L, NLE1, PRELP, SLC5A10, FAM47B, MUC21, CCDC78, TCEA3, DLL3, SMARCA4, FLT1, SERINC2, TBC1D9B, ARHGAP5, VCP, CHRM3, SLC16A4, ITSN1, SON, LAMA5, AFF2,
DLG3, RBM17, G6PC2, GOLGA8J, DAGLB, TSPAN17, TRPM6, PABPN1L, GGH, ZNF646, OPALIN, SIK2, KIR3DL3, INPP5F, PCDHA12, ATXN3, TECRL, CDK8, ZSCAN1, BBS5, GSTT2B, MXI1, BLM, ARHGAP15, ANKRD26,
KIF19, ZDHHC15, CD177, OR51G1, PCDH15, HMCN1, KRT24, DCAF8L1, ASH2L, POU1F1, C1QTNF7, SLC32A1, SPTBN1, EPHA7, ZNF91, HGFAC, NPTN, S100A2, TRIM28, SH2B1, FNIP2, SLC22A20P, SKI, APC2, POU3F2,
OR10H2, COQ5, GRB7, YTHDF2, RAG1, PREX2, PDPR, PIEZO2, MYH6, RIF1, CD300C, SLC12A2, KDM4B, RIC3, ARL14, CMTM4, RPRD1B, RASSF6, FAM89B, STOX1, ARHGEF10L, MLH3, IL16, MAMDC4, CLCN2,
TEP1, MRPS14, AKR1E2, CEBPZ, RARG, PIGX, CSMD2, KRTAP5-8, USP28, METTL15, EIF2A, FMN2, ADAMTSL2, RANBP2, PKHD1L1, LRP10, CLCN4, SMOX, PPFIA4, EP400P1, MYH8, UNC93A, KMT2C, WDR72, CSF1R,
SEMA5A, DAPK1, ADAMDEC1, GALNT9, CNTNAP5, HOXC12, USP31, ZNF658, VPS13A, CIITA, EXOC6B, CHSY3, WASH3P, RABEPK, TNFRSF10D, PRICKLE4, PBX3, TLL2, PBX4, SP100, ABLIM2, PPM1B, MCM4, FBXW7, PCK1,
IMPG2, PTPRS, GATA1, NLRP12, PACSIN3, SLC28A2, BABAM1, UMPS, ABLIM1, MLPH, CREB3L1, UTRN, DOLPP1, SNAPC4, ITGA7, BOD1L1, SRD5A3, UNC45A, CPD, PCDHA11, RP1L1, OR4C11, SEMA4C, GOLGA3, USP34,
DAB2IP, TMEM212, OR2AG2, CATSPERT, LGR4, ZBTB39, ARID5B, AMIGO1, DENND1C, EHHADH, KRABD2, CARD9, ESRRB, ATP1B1, ZFP14, ATP8B2, OPLAH, NFATC1, GGT1, DOCK6, TJP2, COL5A3, COL6A3, GK2, KLK5,
TRPS1, ARHGAP10, CFAP100, QKI, ACTL8, SLC25A36, GRIN3B, SHANK3, SYNE1, XAGE5, ASXL3, PIK3C3, ZNF292, SORCS1, EPS8L3, A2M, IQSEC3, JPT2, PEX11B, UGT1A9, MPV17, UGT3A1, ACTR5, TTF1, SHROOM3,
KIF12, ANK2, ABRA, PPP1R13B, RINT1, IRX1, NXF5, GPR156, WDFY2, QPCT, FH, SCN9A, DDX27, CDK5RAP2, HEPH, CAMKK2, SIX6, KIF13B, PUM1, DENND2A, ATP2A3, ALPL, EFCAB6, SPOCD1, DLG4,
ALDH9A1, PCSK5, ZZZ3, FES, MUC6, TAS2R31, FASN, SLC39A3, SHPRH, STRBP, RAP1GAP2, PTPRD, AKNAD1, PDGFRA, EHBP1L1, ADNP2, KLHL36, TSEN54, PGLYRP4, KRT86, HUNK, DPPA4, FBXO44, LTBP2, AHNAK2,
RIN3, ZNF443, GADD45G, AKAP9, MUC4, KRT13, UNC5A, CTSD, CYTH2, RELN, DOP1B, CDH3, ACE2, JMJD7-PLA2G4B, SEL1L2, COL14A1, CYP2C8, SNTB1, PLXNB1, GDPD3, BCAT1

Gene set: CAL-54
